Synaptic term: presynaptic intermediate filament cytoskeleton
Species: Homo sapiens
Database: SynGO expert annotations, shown on human orthologs
Identifier: GO:0099182
Parent terms: under presynaptic cytoskeleton

Genes annotated directly (2):
- NEFL (neurofilament light chain): (Intact tissue, Antibody, Confocal) PMID 25232125
- NEFM (neurofilament medium chain): (Intact tissue, Cultured neurons, Antibody, Electron Microscopy, Wide-field fluorescence) PMID 25869803
